# ZNF614 (zinc finger protein 614)

Organism: Homo sapiens
Source: ChEA3 tissue library, innate immunity
Content: genes co-expressed with the factor in samples of this tissue

Co-expressed genes (299):
PLEKHG7, G2E3, ANGPT2, PLG, UTP25, CDC5L, BHMT, IGKJ2, ARL14EP, HMGB1P3, ZCCHC9, ZNF81, PCDHGA1, CNTNAP5, C1orf87, RP11-432M8.5, RP11-432M8.2, RP11-294O2.1, RP11-216M21.1, LIPC, RBM15, RIF1, SYDE2, DUX4L17, WDCP,
CTD-2623N2.3, AC004980.8, PTCD3, TRMT61B, ARL17A, RP11-241F15.3, FAM182B, PMS2P11, AC129492.1, NAA35, FANCD2P2, IGHJ3P, NT5C1B, RPL7P21, CEP295, ZNF548, TUBB8P1, IHO1, OR4F13P, TBPL1, PHB1P15, PRY, PRY2, OR7E21P, RP11-347H15.3,
IGHV2-70, RP11-730B22.1, ASIC5, TRBVA, RP4-758J24.4, RP11-627D16.2, RIMKLBP1, AC091813.2, GNAT3, RP11-98L12.2, RP11-655M14.14, BUB1P1, MYCLP2, GS1-388B5.6, PTP4A1P3, DYNLL1P4, RP11-321E2.2, TRBJ2-6, ATP5MC1P3, SLC22A14, ADAM18, IGKV2-29, RFPL4AP6, AC000041.10, TUBA4B,
ZNF619, PPP2CA, LRRC18, PCDHGB1, SPATA21, AOPEP, RFPL2, RP11-1036F1.1, AL008723.1, CES1P2, RP11-577H5.1, SLC25A32, DUX4L26, SMCHD1, SPDYE18, IDSP1, LNX2, RIPOR2, H2BC19P, PHF20, RP11-52I18.1, ZSCAN12, LCN8, RFPL3S, ZNF136,
FAM209B, BANF1P3, ASS1P1, RP11-277P12.6, AL138479.3, AP003068.18, NKIRAS1, PHB1P6, AMD1P4, TRBJ2-2P, TRIM61, RP11-274B21.1, ELK4, ADAM5, ZBTB24, AMMECR1L, FAM209A, EVPL, RP11-1277A3.2, USP28, RP11-809N15.3, RP11-16E23.4, SAMD7, ARID2, CHP2,
SETP10, UBE3B, RNGTT, FAM185A, FBXO5, RPL21P120, RP1-274L7.4, RP11-2J18.1, WNT16, AC002310.11, LEMD3, LINC01347, RP11-181C21.4, OFCC1, ACSM3, RP11-254B13.4, SLC22A2, SFR1, PALM2AKAP2, CEBPZ, RPL9P25, CTD-2545M3.6, NAPSA, AQP11, CFTR,
RPL7P41, ZNF841, OXR1, CNTRL, RP11-452D2.2, NOL8, PSTK, NUP54, ZNF831, AC009413.2, DNM1P51, ZNF33B, NUP35, LEO1, ZNF551, P2RY10, RP11-428G5.7, LINC00680, TFAP2E, CDH9, SHQ1, THUMPD2, FCRL3, ACSM1, PEBP1P3,
EZR, UBTFL1, IGHM, ZMYM1, GGNBP1, PRELID3B, CPHL1P, EMSY, LINC00431, XXBAC-B33L19.15, TDG, NOX5, PACRGL, KRABD4, MTND5P9, B3GNT4, IGKV3D-20, RP11-278C7.1, VPS4B, AC233755.2, CTD-2331H12.8, TRNT1, SLC6A14, RP11-737O24.3, RP11-989E6.11,
SAXO2, PPP6R3, UMODL1, AC004381.8, ANKHD1, ARL9, C4BPA, ICE1, C12orf42, BMS1P4, ZNF296, IGKJ3, TMEM167B, CFL1P5, RP3-337H4.6, PGBD1, HOATZ, CRYBA1, TUBGCP4, PSMD10P1, RNPS1P1, NOL9, USP16, AC004980.9, ADH1C,
ZNF876P, MTND5P19, EGFL8, CDKN2AIP, RPL23AP75, GTF2H2C_2, PLIN1, PLAA, ZNF225, ZNF235, ZKSCAN7, AL355480.1, RP11-201O14.1, TPI1P2, RP13-1056D16.2, AC002310.10, DSG1, BCO1, IGKJ5, CTC-352P4.1, FAM218A, CTD-2611O12.6, RP4-612C19.2, RP11-10F11.3, AC093166.2,
OR4C9P, FAM27D1, PABPC1P9, RP11-1217F2.22, CTD-3018O17.5, UBTFL5, PABPC1P6, TINAGL1, CTD-2350C19.5, ZNF491, RP11-241F15.1, PABPC1P13, RP11-156G14.6, OR1E1, ELAC1, PABPC1P8, IGHV3-20, PABPC1P12, LAX1, ZDHHC23, ZNF525, RP11-93I21.2, CEACAMP3, SSBP2, RP11-805L22.2,
LLNLR-285B5.1, RP11-395P16.1, KB-1027C11.4, RP11-159F24.2, AGMO, GNB5, MED13, PSMC6, RPL7L1P10, P2RX5-TAX1BP3, PSMC1P5, CCN6, MAPDA, AACS, DMRT1, RP11-822E23.6, CFAP100, PGCKA1, DHX15, RP11-58E21.1, WRN, RP11-314N13.10, SEC23IP, GPR83
